Relations of Homo sapiens SLC38A4 in MSigDB transcription factor motif sets, through Pathway Commons

SLC38A4 has its expression controlled by CREB1; FOXA1; FOXO4; LEF1; NF1; POU2F1; SRY.